Organism: Schizosaccharomyces pombe
Source: PomBase single-locus phenotype annotations

Genes whose perturbation gives this phenotype (9):
- asp1 (inositol hexakisphosphate kinase/inositol pyrophosphate synthase): asp1-delta1 (partial_amino_acid_deletion, Knockdown, microscopy) PMID:10388810
- nuc2 (anaphase-promoting complex TPR lobe subcomplex subunit Apc3): nuc2-663 (amino_acid_mutation, Not assayed or wild type, microscopy) PMID:7622618
- ppk31 (serine/threonine protein kinase Ppk31): ppk31delta (deletion, microscopy) PMID:26776736
- ral2 (Ras1-Scd pathway protein Ral2): ral2delta (deletion, microscopy) PMID:2038319
- ras1 (GTPase Ras1): ras1delta (deletion, microscopy) PMID:3002633; ras1delta (deletion, microscopy) PMID:2038319
- rhb1 (Rheb GTPase Rhb1): rhb1-Q52R,I76F (amino_acid_mutation, Not assayed or wild type, microscopy) PMID:19620394; rhb1-D122A (amino_acid_mutation, Knockdown, cell growth assay) PMID:10835385
- srw1 (substrate-specific mitotic G1 APC coactivator Srw1/Ste9): srw1delta (deletion, microscopy) PMID:9571240
- ssp2 (AMP-activated serine/threonine-protein kinase catalytic subunit Ssp2): ssp2-T189E (amino_acid_mutation, Not assayed or wild type, microscopy) PMID:22375066
- ste6 (RasGEF Ste6): ste6delta (deletion, microscopy) PMID:2038319

Further genes annotated to more specific terms (2):
- chp2 (heterochromatin (HP1) family chromodomain protein Chp2)
- pmr1 (P-type calcium transport ATPase Pmr1)

Phenotype: normal cell morphology during nitrogen starvation
A cell phenotype characterized by normal cell morphology (i.e. size, shape, and structure indistinguishable from wild type) when the cell is subject to nitrogen starvation. Wild-type cells become spherical upon nitrogen starvation, and have a smaller volume than under nitrogen-replete conditions.
Identifier: FYPO:0002048
Synonyms: normal cell morphology during nitrogen depletion; normal cell morphology during nitrogen deprivation; orb during nitrogen starvation; small spherical cell during nitrogen starvation; spherical cell during nitrogen depletion; spherical cell during nitrogen deprivation
Parent terms: is a normal cell morphology
Child terms with annotated genes: viable cell with normal cell morphology during nitrogen starvation (2)
